# trimeric positive transcription elongation factor complex b

Organism: Homo sapiens
Source: Harmonizome dataset COMPARTMENTS Text-mining Protein Localization Evidence Scores
Set type: cellular component
Association: protein-cellular component associations from automated text-mining of biomedical literature
Measurement: association by text-mining

A positive transcription elongation factor complex b that comprises three subunits; an example is the budding yeast Ctk complex, which consists of Ctk1p, Ctk2p and Ctk3p. (Gene Ontology, GO_0070692)

Genes (28):
CDK9, ZNF512, CDK12, CDK13, CCNK, ELP3, NUP133, SUPT4H1, CCNC, SUPT5H, PYCR1, CDK4, SETD2, SETD1A, SLK, JAG2, MATK, POLI, H2BC9, H2BC5, H2BC18, H2BC26, H2BC4, H2BC7, H2BC1,
HNRNPDL, HNRNPC, BRCA1
